Organism: Xenopus tropicalis
Source: Gene Ontology annotations
Aspect: molecular function
Evidence codes: IBA biological aspect of ancestor; IEA electronic annotation; ISS sequence or structural similarity

Genes annotated directly (3):
- carm1 (coactivator associated arginine methyltransferase 1): enables, IBA
- carm1l (coactivator associated arginine methyltransferase 1 like): enables, IBA
- prmt6 (protein arginine methyltransferase 6): enables, ISS; IEA

GO term: histone H3R2 methyltransferase activity
Catalysis of the reaction: S-adenosyl-L-methionine + (histone H3)-arginine (position 2) = S-adenosyl-L-homocysteine + (histone H3)-N-methyl-arginine (position 2). This reaction is the addition of a methyl group to the arginine residue at position 2 of histone H3.
Identifier: GO:0070611
Synonyms: histone H3R2 arginine methyltransferase activity; histone methylase activity (H3-R2 specific); histone methyltransferase activity (H3-R2 specific); histone-arginine N-methyltransferase activity (H3-R2 specific); histone-H3R2 methyltransferase activity
Parent terms: is a protein-arginine N-methyltransferase activity; is a histone H3 methyltransferase activity
